infantile onset multisystem autoimmune disease 4
Rattus norvegicus, Rat Genome Database disease ontology annotations

An infantile onset multisystem autoimmune disease characterized by onset of various autoimmune diseases in early childhood that has material basis in homozygous mutation in the PDCD1 gene on chromosome 2q37.

Identifier: DOID:0061163
Synonyms: AIMTBS; autoimmune disease with susceptibility to mycobacterium tuberculosis
Parent terms: is a autosomal recessive disease; is a infantile onset multisystem autoimmune disease; is a tuberculosis
Evidence codes: ISO sequence orthology

Genes annotated directly (1):
- Pdcd1 (programmed cell death 1): ISO from ClinVar; ISO from OMIM
